Organism: Homo sapiens
Source: Harmonizome dataset Allen Brain Atlas Prenatal Human Brain Tissue Gene Expression Profiles
Set type: tissue
Association: gene-tissue associations by differential expression of gene across tissues
Measurement: gene expression by microarray

High expression (1175):
SLC35F4 KRTAP3-1 APOBEC2 FAM193B SPANXN3 BRDT GLMP RNASE9 UNQ6494 CNTFR-AS1 SPPL2C OR1D4 MBD3L3 PKD1L2 FAM180A LOC90246 HAP1 BMS1P4 TRIP12 CMAHP TRIM50 EFNA2 PRY2 VN1R64P FCGR3B
SPDYE2B TRIM3 ZNF296 MAGI2 ASB16 LRIT1 TRIM71 CITED2 GPR156 CYP51A1 SNX9 DEFB119 FZD7 WBP2NL MNX1-AS1 SCD CRPPA OGT RORC XIRP2 CREB3L1 RGCC PCDHGC4 TBC1D29P CDK5R2
TTC22 JADE3 KLHL29 ITPRID1 TRIM21 LCK BTN2A3P HSPG2 VAX2 CT45A6 MED29 GZMK RPS4Y2 ANKRD52 TFCP2L1 EVL DGKQ WDR37 KLHL30 CGNL1 PLAC4 ZBTB26 C7orf25 KRTAP10-7 CLDN2
SNAI3-AS1 FLJ32742 LOC148430 DAZL LMOD1 OR10A2 MUC3A POTED ATG2A C2CD2L SLC9A2 EDNRA FAM194C OR2T6 BRD3OS MT1A NCAN VAMP2 FMO2 KRT38 PCDHGB5 ALPG SLC5A2 ZC4H2 THBD
FBXL19 PARD6G-AS1 TNXB NRN1L OTX1 CD79A ZNF157 DCC MOS SMG1P7 CASKIN2 LOC100130264 SOWAHA CDC14C ZNF431 SMAD7 LOC100129455 MCF2L2 PANK1 FTMT RBSN LRRC41 SIGLEC11 GJC2 KRTAP5-1
PYCR2 TMEM119 IL17D URB1 TNFSF11 TAS2R20 SHANK3 VEGFA ZMAT3 SLC14A2 TMEM72 ADRA2C DLX3 GPAM OR2AG2 LEMD3 SMCR5 OR4A16 SIAH1 CLEC4M WDTC1 RAC3 SOS2 SLC38A8 TSC1
CD3E KCNH3 SYNE3 UBE2G2 KRTAP23-1 WFDC3 CYP2A6 RAVER1 SERHL2 LDB3 C3P1 BMP2K CA1 RNPC3 WDR86 SS18 IL17A NLRP4 CST5 DAZ1 KCNQ1DN TP73 RCOR2 ZC3HAV1L VWA7
CDKN2A GNA15 WDR38 CRADD RPL12 CCL16 DCAF12L2 TES PRODH IGFBP5 PIP WFDC10B VSIR HMX3 BAALC TRPA1 KRT81 LHB OR1F1 GSC FAM177B SOX9-AS1 MIR22HG FAM9B TANK
OR2H1 ALPK3 LINC00319 SERPINB9P1 LINC02897 C14orf132 C2CD4C HGC6.3 CPA5 PSORS1C1 FAM138F EIF1AY CRISP2 ALOX15 AGT MTSS2 OXER1 CASTOR1 LTBR MT1B SPOCD1 ZNF592 LOC442293 ZBTB47 CTXN1
GPRIN2 HAMP SHANK2-AS3 AMN AVPR2 LINC00442 NPAS3 ALDH2 NPVF TLK1 FLJ13224 ADRA1A ZC3HC1 CEMP1 EFHD2 CACNA1H ZNF362 PKNOX2 KIAA1143 LTB4R2 HELB GSTCD RHBDL2 LCE3E ZNF496
DUS1L TBX5 NOG OR5L2 KCNQ1 LOC155060 CCNH NOL6 SLC24A2 MT1G CSPG4 FBXO41 ZNF804B PADI4 ITGA5 CHSY3 GAB4 WDR87 OR2K2 RTBDN CIROZ STRN4 FLJ43681 PSORS1C2 ACSL6
TBXT LCE1C HOXD9 CILP RPS2P32 ACP4 OR2W5 TMEM86B CGA COX7B2 HEY1 FLG2 PPP1R3G ASIC3 SMIM3 PPP1R3C RHOG ZNF385A SURF4 CIDEB POLR2A ZC3H7B FTHL17 WDR77 LOC642131
FAM181B CDH1 BTBD8 MEFV NPIPB5 HCG4 DCST2 SLC16A1 MTUS2 PCDH15 FILIP1L ERP27 RPS2 BOLA3 HMGCS2 ATP6V0E2-AS1 BEAN1 FOXK1 C1QTNF8 NPHS2 DHODH ZNF474 MICA NPIPB8 DNAH17
TRIM62 PRX CA2 SAR1A CTSE DIRC1 CAMTA2 SERPINB10 TEDAR KRT71 IL9R LOC389607 LOC646999 BNC1 SP7 TOMM20L SLC13A5 ALX1 PAGE5 CDKN2A-AS1 MRGPRE CHRNG FGF3 LINC01548 IL36G
CCDC196 GPR84 HTR3C POLR1HASP SPATA12 PPP1R1C LENEP KRTAP19-5 TAFA5 ZNF579 HSPBP1 SERPINA4 LOC113230 GCSH GNA11 MAPK8IP1 SBF1 DLGAP3 FCER1G PTMS CCDC85C MYOG KATNB1 RCOR3 PRSS8
TAAR5 SLC34A3 SLFN12 ARL5A TYSND1 OR2T12 ADORA2B TMEM114 HEPACAM OR51B5 FBXO2 TEX56P CYB5R3 OR4D9 DDO SCGB3A2 LRTOMT ENPP4 CD99P1 INHA CYSLTR1 HRK NPW SLIRP-OT1 LBX1
C11ORF48 TNS1 RASSF8 CCL21 FHIP1A ADGRF2P GP1BB SUPT4H1 CD4 HTR3A VSX1 FTH1 FCN3 DDN BNIP3 OR2A14 MIER2 ACVRL1 KRTAP1-3 FAM43B SCAF1 FAR2P1 MAS1L TMEM80 PLGRKT
SPANXB1 STARD7-AS1 PPP1R16A TLE2 XIAP RNASEL ATP5PDP3 NKX2-8 DUSP8 DCTN6 MT1L RPSAP9 TRIM8 NKX2-3 KLHL10 VGF ABI1 SRPK3 SUGT1 POM121L12 TPPP2 GJB6 SPRED1 GLUL PIK3C3
MGAT5 METTL4 CXCL14 C9orf43 MYL3 UBE2D3 PRB4 VEPH1 DENND5A TREML2 RUNX2 GMDS ID1 CD300LD-AS1 SSTR3 LINC00472 H1-7 TAF4 GK2 STX19 MT1X CTRB1 USP9Y DNAJB3P MT2A
KRTAP19-8 AQP7P1 SCGB1C1 ADAMTS20 MROH5 CGB5 ANKRD20A12P KCNV2 VGLL3 TMEM51 FLJ44635 TMSB4Y CFAP141 DEFB129 SOCS1 MTND4P12 TRAF7 CDPF1 ZFPM1 CPLX2 ADH1A NAALAD2 PDE12 LTBP2 FBLN2
IQCF3 FIBIN TRIM35 C8orf74 ENHO ADAM8 LOC100128843 SERPINA6 ELN TAF10 DDX11L2 UPB1 RPE65 LOC389033 CMC4 TPT1P13 ANKRD53 ASPN BCAM EBF4 ANXA2R HDGF NPIPA5 PAGE2 SELENOP
SLC34A2 TDRD10 WASF3 NEB JPH3 MECOM IHO1 S1PR3 PLA2G1B MAP3K10 CFAP107 SLC27A1 CCN4 MT1M LOC648771 SLFN13 RNF126 LIX1 SCGB1D2 PSMB11 KLHL11 CBY2 RPSAP15 FADS2 LRRC17
ALDH8A1 ADARB2-AS1 UNC93B5 TCHP RUBCN NUP210L KRTAP17-1 PAX7 PP14571 LSM6 ELOVL5 SYPL2 HTR1F F3 MON1B TIMM50 SLC25A47 DBI GNA12 MT1F MED15 TBC1D3P5 FITM1 CA4 ANKRD40CL
DCAKD TCHH RPL34-DT ITK P2RY1 ANKRD36BP1 SERINC4 SIM2 B3GAT1-DT TAS2R8 PRSS35 PCDHGA12 LINC01599 SLC25A48 ADGRL4 PNMA5 SYNPO2L HOXA9 NOP56P2 SFXN5 CASP8 KCNE5 HMGCS1 TXLNGY LINC00954
RNF183 DNAH5 TRIM74 UBOX5 PEX26 ALDH6A1 DNAJA3 SPATA31J1 MT1H MIR646HG ACSF2 CLPSL2 PIPOX EGFR LRRC3B RASSF3 MTERF4 MGC15885 TAF8 ADD3 ULBP1 TMEM175 MSRA SVIP SFRP2
UGT2B7 PON1 OTUD6A GGT3P TEX55 APCDD1L C20orf141 IL10RB SYCE2 SLC2A4RG MAML3 SCARF2 ALDH9A1 SPARCL1 UGT2B28 TMEM255B VPS9D1 MEIG1 LINC00847 CGB2 DTNA DNAJC3-DT SLC1A2 LRIG1 SCAND2P
MMD2 TRIML2 CRKL KAT2B KRTAP10-10 ID3 LCAT CASKIN1 LOC646976 RHOBTB3 NFKBID UGP2 HPR ATP10D NAA16 VTI1B CAGE1 ARHGAP23 TMED10 AGAP9 NKAIN4 MROH7 CES5A CYP2S1 FGF13
LOC400756 RAB43 MGAT3 HLA-F-AS1 LOC401021 SOBP NTRK2 SLC35A3 APOD GPD2 ICAM5 KLF15 NEK4 ITLN1 NTNG2 DCHS2 PTF1A SLC25A23 APOE CCDC7 MARF1 PLD1 DISC1 ITPKB B3GNT6
ZCRB1 TAF3 EML6 PRIMA1 LRP3 CBX7 LYPLAL1 HCN2 BORCS7 LINC02909 SLC4A4 TMEM151B ZNF727 SMG5 GBP3 GSG1 SIVA1 LRRC3C ZNF575 NRG2 ZAN AQP2 CYP1B1 OR13F1 MYH14
SKA1 CYB5R4 BCAN BMP7 PCK1 ABCC4 SNPH IZUMO4 ADAM22 TAF13 TAB3 ACOT9 LYNX1 APC SCLY OGFR PMAIP1 MOBP OPHN1 RPS6KA6 FBRS ITGA1 ABHD2 NIBAN2 TCF21
NKX2-5 FBRSL1 TIGD4 ACER3 KBTBD13 CIC MASP1 TSPYL2 REEP6 INKA2 CHD6 ZAP70 HSFY1 MORN2 APOA4 RTN3 HAPLN1 TPR PSMD6 MEX3D PRR32 FOXS1 GZMM PTPRZ1 TXNDC16
KLK4 FBXO34 CPB1 SLC12A9 IL17RB NPIPB4 PCOTH USP54 RUFY4 PACS2 LARGE2 CSDC2 LOC344593 TM6SF2 CSF1 MUC4 ATG12 TTLL13 PRMT2IP OR9G4 AGAP1 CFLAR FRG2 FSCB ATP8B3
TAL1 RPS4Y1 ERCC2 MFAP3L PINLYP CP FREM3 FAM181A UQCRBP1 ZBTB7C-AS2 KRT10 NDRG4 SEPTIN4 GPM6B RPSAP52 SLC7A11 SLC52A1 PTGFR MAP3K8 PCARE FAHD2B OR4X1 YBX1 ELOVL1 PLSCR5
ZNRF3 DMRT3 PLA2G2A DBX2 KRTAP2-4 SLC38A12 MAFA TMEM40 SDK2 ZNF577 B3GAT2 DAND5 MT1E CZIB DMRT2 KNDC1 RAB7B ZNF853 MDH1B NPIPA3 REXO1 LOC93622 TIMP3 ARHGEF26 THOP1
HABP2 ARHGAP33 SPMAP2 QRFP LOC642852 INSM2 ORM1 DCST1 TGM3 RAB5A SPATA17 ZCCHC24 CD82 RNPS1P1 BLM HOPX PTGDR SOX10 OR5T3 OR52N2 USF2 SST CLDN10 SHC3 NEXN-AS1
SLC36A3 RSPH3 PTTG1IP PREX2 BEST2 DLK2 HSD17B12 DUX4L3 RTKN KRTAP13-2 NOP14 SMG1 LOC100289026 DAPP1 SRD5A2 SPATA6 ZSCAN1 BCHE CDC42EP4 IGSF5 CSF3R KCNH4 PKN2 PTPRM BMP8A
FMR1NB SLC44A1 HOXB-AS3 BBLN CLPS KANK2 IMP3 SHOX TMEM167A RNF125 CSPG5 CCNJL MYO1G LOC100128164 ADRA1D NACC1 TMEM181 S100B NDRG2 BDKRB2 CFAP68 ZNF677 TRIM51 FMN1 RPL23AP53
LCE1D ISM2 FMO4 OTOF ADGRB1 PTPN4 CCSAP ANKRD23 EFHB CYP3A4 MGC45800 ERN2 BAGE3 GJB2 PMP2 LINC00304 IGF1 TPT1P8 PHEX OR4C45 FTSJ3 AKIRIN1 LOC729680 FBXL21P PITX1
TSPAN10 ZPBP2 GAL3ST3 TOR1AIP2 PAX4 ALDOC SAMD1 RNF141 ANKRD22 RHPN1 PLLP KIF13B RAB42 CYP11B1 CYP20A1 SERPINF2 LTBP4 MLXIPL SI GPATCH2L SLC14A1 OR6K3 CRH PAWR ZBTB1
KRTAP6-1 AGXT ACBD7 UPK2 OR10H2 IQCK PRR21 URAD KRTAP5-5 LCE1A UTY NECAP2 MAPKAPK2 S100A10 TACR2 FAM238C DCAF10 SLCO2A1 CACNG4 GLDC MEOX1 OR52R1 IDO2 UTS2B RPL23AP7
HAO2 FTL ST7-OT3 BLOC1S5 BRSK1 RPS8 GLUD2 CEACAM20 USP46-DT RIDA OR10G9 PTN MTIF3 GATD1 MAP7D3 RABL6 CFAP184 MUSK CLCC1 CAPN15 ADH1C TMUB1 IL17RE MOCS1 ABCC9
CCDC148 LOC439951 DEFB107B APEX2 MIR205HG IDS ZNF770 BBOX1 SSU72L6 RBPJL NDUFB5 MZT2B B4GALNT4 FGF1 TWF1 SAPCD2 LINC00687 TNFSF14 AMBP PON2 ANKRD20A11P CD7 NTS LRRK2 CST3
PGR SFXN2 CROCCP2 DMRTC1 IQSEC3 PDK3 IQGAP3 MYPOP CEBPD LOC346329 SUPT3H FAM157A CA8 SERF1B ADHFE1 ACBD5 TTC39B VWCE GJD3 OR10H4 NRARP RSPO1 TBC1D26 ADGRG1 CNBD1
PIWIL3 IGFALS NSMF TMEM151A ITPK1 RPL35 AOC1 ESM1 TSPAN11 CCDC190 TRIM14 SELE KANK1 PPARG PLPP3 UFC1 SERPINB4 NXPE1 IL13RA1 EPG5 GVINP1 HELT OR5AC2 KLK13 AFG1L
OR2A20P TMEM37 CBX3P2 FGF19 SIGMAR1 SEMA6D LRRN4CL GATAD2A CNTD1 DCAF8L2 TRIM25 CASQ2 R3HDM2 PRR18 LINC00474 MYL10 ANKRD33B DEFB136 CCL24 PLAC1 SLC22A25 ITPKA FYCO1 LRRC43 ZBED11
RASSF10 ADRA2B GDF11 OR11H6 COX6A1 TAF9 GLRX5 SLAMF6 IFI44L EMC2 NAA50 RGS12 EXOC3L1 OR10G2 CACNA1I OXT IFIH1 KLRK1 NRTN VSTM2A NACA SLC43A2 IRAK4 OR3A2 C5orf58
HOXA7 TTTY22 ZNF479 GJA1 MIA NEURL1 VWC2 PGM1 TTTY21 IFNAR2 TPRG1 LINC00543 RNF167 PLAAT4 FRMPD3 RPL31 LOC440180 GRAMD1C RGS6 TRIM40 RHBDL1 GOLGA2P7 POU6F2 ZBTB9 ANKRD7

Low expression (428):
GGT6, TAF1L, TAP2, IL26, ZCCHC7, KLHL24, LOC441228, LMTK2, SUFU, MRM1, SLC44A5, RAPH1, MAG, SETMAR, ACP5, CYGB, NCOR1, AGPAT4, PI4K2A, LDAH, FBXL20, CAPRIN2, IL22RA2, CLEC7A, MARS2,
TNFSF9, VSIG8, ZNF613, ZNF250, KRT8, DGKA, POLR3C, B4GALNT2, SYNGAP1, SLC22A16, RGPD1, DIP2A, RIC8B, DIXDC1, KDM2B, MYO1C, CD247, RPS6KA4, MYL9, LIN28A, PTK2B, DPPA5, PDCD1, CD244, SLC25A2,
TMEM154, LOC284009, ZCCHC8, MBD5, NPAS2, AIRIM, MAK16, SERPINC1, ZMYM6, C1QL1, FUT5, GPBP1, BTN2A1, ACTN3, RNPS1, DND1P2, CCDC66, MICU1, SPANXN5, RPUSD2, UCP3, RAX, ZC3H12D, HAUS2, PCDH12,
ABL2, KLHL34, GOLGA5, OR51D1, TTI1, ABCC1, ADAM21, SPAG4, LBX2, ABCB9, ARIH1, FAM120B, UTP20, TMEM102, GATAD2B, NCF1C, ERO1A, CARNS1, NEK8, CWC25, PPP1R21, CLCN1, MRPL32, FADD, SHOC2,
TMIGD2, SPACA5, C8A, WDR5B, SVOPL, KRT8P45, RASGRF2, C9orf72, POLR3A, ZFP90, SPRY3, MIP, SUGT1P3, SLC29A3, ZNF517, DEPTOR, COL17A1, TUBA4B, ABRAXAS2, RHEX, LINC00602, SLCO6A1, LCN9, DAXX, ZNF134,
TEX10, DCAF8, FURIN, KLK12, LINC00239, PRDM4, SEPHS2, REL, NUP50, CBX8, NRDC, KDM8, PILRA, POM121B, KRT35, PCDHB12, EGLN1, ZER1, HYMAI, DND1P1, TNKS2, SEC24B, CCL14, SPTBN5, CAMKK1,
THEMIS2, APP, LRRIQ3, SLC12A6, KIF7, ELOVL3, IFT172, NSMAF, EXO5, LOC391722, TBC1D20, CFAP53, LOC100506282, SAA2, CCR6, CCDC136, PKD2L1, ZBTB7C, CCR3, G6PC3, NFX1, FNTA, OR2T2, HECW2, ZNF346,
TBC1D19, PAH, INIP, PIM3, ZNF597, ZNF567, KIAA1614, GNS, DPM2, FER1L4, RHCE, THAP3, PEX1, HMGXB3, FLJ23867, RNF187, NPC1L1, BIN3-IT1, IFNLR1, SLC5A1, FKBP8, NELFA, INTS6L, LCE1F, MAGEA2,
GNPDA1, OR7G2, GDI2, NPCDR1, SULT1C3, ESYT3, EHBP1, IL20RB, POM121C, TRHDE, NSUN4, IL12RB2, MKRN2, HSPD1, CCT2, NOMO2, MRTFA, MAP3K12, NFKBIL1, GRK7, GPX2, SON, WNT11, ABCC10, SNIP1,
SCP2D1-AS1, APOBEC3D, F2RL1, CSAG3, TM9SF1, GLOD4, CKAP5, PLGLB2, VAV1, PLS1, INS, SLC11A2, ABHD16A, MAPK9, APLP1, OR8B3, USP20, FAF2, EPN3, PRLH, MFSD6L, MUCL1, SLC22A13, LOC285074, TMEM128,
PGBD4, AKAP8, ZNF329, CPLX3, SLC22A14, INSR, CSNK2A1, LINC00467, OR8J3, LINC00588, GNE, ZSCAN10, BCAS4, ITPKC, ZNF18, AP3M1, CBFA2T2, ZNF317, UBQLN1, TOMM34, PUDP, PPOX, ELMO3, SLCO1B7, UBXN11,
SEC31A, LINC02076, NUTM2E, KRTAP4-5, PKM, ZNF74, CTSS, MBTPS1, HARBI1, CCBE1, FMR1, TMEM198B, INTS9, MORC2-AS1, USP6, KRTAP25-1, GPR25, CCT4, SLMAP, RFX3, SUSD5, SPATA33, TOP1, STC1, SCAMP4,
OR13C8, SRRM2, CCNDBP1, OR6K2, CDX1, BCLAF1, ANKRD39, NEU4, NYAP1, ZNF662, RAB6A, USP32, CCDC43, DUSP13B, KRTAP22-1, HIVEP3, LOC100129138, MAPK7, KCTD21, WHAMM, ORMDL1, RANBP10, RASEF, HCFC1, DDX54,
MBD4, WNT16, SLC6A10PB, VPS18, EIF3B, ANKRD27, HPS6, PRTN3, DDX55, DAPK3, ACCSL, AQP10, CLDN7, TEF, MAP3K14, KTI12, LRP2BP, CLDN25, WDR35, CSF2RA, IL6, WNT3A, CENPO, ZNF17, POLR3E,
TSC22D2, OR8U9, PUM1, ATF2, ATP6V1E1, ZKSCAN5, KATNIP, SUN2, AMELY, HBS1L, MRPL49, CREB3, RARB, ENTPD4, SLC16A11, ULK4, ERCC6, IFT56, SLC39A9, UMODL1, PRG3, TMPRSS7, STX11, PCGF1, C5orf15,
TIMM13, SAE1, GTF3C1, PIM2, METTL2A, SPNS3, WDR75, RNF111, TRAPPC2B, CEP120, ASPDH, APOBEC3G, ZNF70, FAR1, FAM90A1, OGA, PHKA2, JMJD7, ABI3, ETFDH, TMEM171, FOXRED1, SELENOI, CLDN16, TP53BP1,
TNNI1, PRSS27, LRRC10, FANCE, POU4F1, ANAPC7, APOC4, LOC100287728, RAB11FIP3, BMX, ZNF34, CAP1, SLC36A4, PEX10, SART3, FLG, NUP153, MYO7A, THOC5, PKD1P1, PGAM5, ARFIP2, CCDC71, SCT, MEN1,
SLC35F6, BSDC1, GGTLC1

Gene list: molecular layer of rostral subiculum
